Organism: Homo sapiens
Source: Alliance of Genome Resources disease annotations
Evidence codes: IAGP association of genotype and phenotype

Associated genes (1):
- SLC9A6 (solute carrier family 9 member A6): implicated, IAGP

Disease: X-linked female-restricted neurodegenerative disorder with Parkinsonism and cognitive impairment
A Parkinsonism that occurs in females characterized by progressive parkinsonism movement abnormalities associated with variable cognitive impairment and/or psychiatric abnormalities that has material basis in heterozygous mutation in the SLC9A6 gene on chromosome Xq26.
Identifier: DOID:0070827
Synonyms: NDPACX; neurodegenerative disorder, X-linked, female-restricted, with parkinsonism and cognitive impairment
Parent terms: is a X-linked dominant disease; is a Parkinsonism; is a neurodegenerative disease; is a cognitive disorder
